Structure: muscle cell of abdominal 2 dorsal oblique muscle 2
Species: Drosophila melanogaster
Database: Alliance of Genome Resources curated wild-type expression
Description: Any muscle cell (FBbt:00005074) that is part of some abdominal 2 dorsal oblique muscle 2 (FBbt:00058514).
Identifier: FBbt:00000695
Synonyms: A2 DO2 cell
Parent terms: is a muscle cell of A1-7 dorsal oblique muscle 2; is a abdominal 2 dorsal oblique muscle cell; part of abdominal 2 dorsal oblique muscle 2

Genes expressed here (1):
- mtSSB (mitochondrial single stranded DNA-binding protein): (larval stage, immunohistochemistry) PMID:1460464
